abnormal cell-mediated immunity
Mus musculus (genes given as human orthologs), Harmonizome dataset MPO Gene-Phenotype Associations

abnormal function of any adaptive immune response in which T cells play a main role (Mammalian Phenotype Ontology, MP_0002421)

Link: http://www.informatics.jax.org/searches/Phat.cgi?id=MP:0002421
Set type: phenotype
Association: gene-phenotype associations from phenotyping studies of knockout mice
Measurement: association by various assays depending on phenotype

Genes (1140):
CISH SHARPIN HDAC6 SPPL2A PTPN9 MGAT5 XRCC5 C1QTNF3 SIAE SARM1 ELF1 NFATC1 JAK1 PTPRCAP LILRB4 MSR1 BCL6B HCLS1 PLXNA1 IL2RA SPP1 TNF BMF HVCN1 LITAF
TNIP1 DBNL PACSIN1 CLCN7 RNF19B CRLF2 MAP3K8 SGMS2 RABGGTA HLA-DQB1 EDIL3 BLNK PTPN13 MYO6 PELI1 TIA1 IL17F ACTN4 SEMA4A TCF7 SAC3D1 TAPBP ABL1 IL33 SSTR4
DMTF1 CCR6 BCL2L1 PSAP MAPK14 MEPE DLL1 LILRB3 IL21R LAT2 LY96 PPBP PECAM1 HIVEP3 LTB4R2 CD47 PFDN1 MOG ELF4 POU2AF1 CRY2 CD48 TRAF1 TGFB2 CASP2
FPR2 IER3 MITF CNPY3 SLAMF8 ZC3H12A GNPTAB ITGB2 SPIC CD226 DNMT3B ARHGEF2 ITGAD REL MMP28 STAT2 SERPINB1 NIPAL3 RHBDD3 TICAM1 PIGR PTPN6 ARHGEF5 PCGF2 FLG
ATG16L1 FCGR2A IL17A THBD DGKZ CSF3 ANGPTL2 DAPP1 HAVCR1 MYCL RETNLB AHNAK DDIT3 EIF2AK2 CEBPE RASA4 CCR3 RAG1 PRMT8 CSF2 BCL2 REG3G GCNT1 ERO1A TP53BP1
PLAUR TRIB3 CBLB ST6GAL1 TNFRSF21 NCR1 CD70 MMP19 SMPD1 NLRP3 FOS FASTK POU2F2 CORO1A FGFR3 SLC37A4 TRAF5 MMP12 MFGE8 NHEJ1 MIR155 SELPLG SOCS1 LIG4 CXCL12
GADD45B EBF1 SGPL1 GPR34 IFNGR1 PPM1D SLC29A3 HLA-DMA DUSP10 CD5 F2RL1 HLA-DOA S100A4 FLT3 CD36 SYK CRH DHX58 HSH2D CXCL9 CACNB3 VAV2 STAT1 TIMD4 NDFIP1
TPSAB1 IL21 CTSC CTNNB1 GCNT3 SELP MDC1 CEBPG CD69 PTTG1 MR1 PRAP1 DOCK3 RAP1A PLA2G4A MRE11 MPO FCMR PTGER1 CMA1 AKR1A1 CXCL6 JMJD6 ABCA1 DTX1
DSG4 HSPB1 LECT2 IRF1 GZMA BTK CBX5 BHLHE41 PTK2B RORC IL2RG IRAK4 NLRP10 BRAF RPL22 CHST2 NPC2 NFKB1 TPP2 JAK3 TP73 PTGDR2 PIK3AP1 XCR1 TRPV2
RGS16 WDR1 IFI30 TAP2 PON2 IL27 INCA1 GALNT1 C3 TLR1 MILR1 IRF8 IFNAR2 PSMB8 CCR7 MDK IL12B SEMA4B GFI1 MST1R SH3BP2 SH2D3C RAD50 IRF5 RO60
S1PR2 HRH4 CADM1 BIRC2 POLQ KIFAP3 CNR2 CXCR3 PRKCH CLCN2 MIR142 CD180 GBP5 CD80 TMEM79 JDP2 FLT1 PSTPIP2 ADGRE1 ASH1L NME2 PRF1 NFKBIE CAV1 HOXC4
RASGRP3 NSMAF LAG3 AIM2 LY9 CD2AP PDCD1LG2 ANXA1 GPR15 NEIL3 ESR1 GRAP MSH2 PDLIM2 ADCYAP1 CCBE1 CCND3 IL27RA MTOR ICA1 MARCHF7 ADAM17 S1PR1 MAPKAPK2 RHOG
MYH9 GJA1 SLC40A1 DOK1 FSCN1 CNN2 LY75 UBD FCER1G NFKBIZ IL23A TACR1 C1QBP SPIB PLA2G3 PITX3 NPR1 ECM1 MAP4K5 FCAMR H2AX ALOX5AP SIRT1 NDST2 P2RX4
CSF2RB RABGEF1 IFNG CSPG4 ROCK1 RXRA PAWR CLEC4F PNP IRF4 E2F1 CX3CR1 WWOX CD40LG GALC TLR4 POLH PAK1 XCL1 HMGN5 SDC1 USP4 TERC PARP14 PDE4B
CNMD TNFSF9 PRKCQ MTA3 SWAP70 PLAT JCHAIN CYP7B1 PLD2 F11R MALT1 FCGR2B FCER2 TUB MBP PLCG2 UCP2 IL13RA2 PTPN22 GLB1 ETS1 UNC13D TXNIP HR ARIH2
IL6R RIGI SELE SUCNR1 DOCK2 ASXL1 PPIA MARCHF1 SAMSN1 OTUD7B LCP2 GAB2 TRPM4 CD84 PANX1 PRKCD PSMB10 CLIC4 IL12RB2 FUS CD93 NOS3 IDUA BIRC3 LAIR1
TYK2 THRB TGM2 PIK3C2A SH2B2 PLAU HSP90AA1 PTGER2 PERP CDK6 PRAM1 THRA IRS1 PNLIPRP2 PSTPIP1 PIM1 LTB4R NLRP1 RUNX1 CD72 STAT4 CD300LF RIF1 VIM APOE
PLEC CXCR2 BBC3 PKN1 PRDX1 OCA2 ADIPOQ NFKBIA CTSK IL10RA BIRC6 WIPF1 TNFSF4 CASP3 SNX5 SIGLEC8 MXD1 GON4L CCDC171 MYD88 FYN CHD7 RELB KDM6B THEMIS
TNFRSF25 TAP1 LCP1 CD200 CGAS SMAD3 MEFV KCNN4 MMP3 PIK3R5 CARD9 CLCN3 CCL13 CCL3L3 STXBP2 BBX TRIM27 MAP2K3 IL9R APOBEC3B BCR CYBA G6PC2 MARCO IFNB1
SASH3 CH25H CHI3L1 IKZF3 RAG2 MYO1F CIITA TRAF2 NLRX1 HSD17B11 MAP3K2 CD300C WAS RNF8 CD86 ST8SIA1 ARHGAP15 CLPP CCR5 CCL11 GNAI3 LAX1 DKK3 CD300A TOX
IL18 DIAPH1 CDKN2C POLB GPR55 MIR223 SH2D1B CHRNA4 BMPR2 ADRB2 CD8A ARHGDIB MS4A1 ZFP36 CDH5 PLA2G15 ZBTB46 CCR1 CD74 STING1 GBP3 SELENOK HLA-E POMT1 FGG
MYBL1 CD1D BCL10 PLCL2 PRKDC B3GNT2 TAX1BP1 IL5RA PARL ZAP70 ITGA4 FCER1A NR3C1 GPR132 CD28 SLC4A2 ARHGEF6 UNG IL5 SLPI HPS1 SH2D1A ITK SIGIRR TNFRSF11B
PILRA MBTPS1 LRFN2 SUV39H1 MAP3K14 IL33R CRTAM HRH1 XRCC6 BLOC1S3 ADA CCL1 CTSE CD83 IL15RA BMAL1 PSME2 RHOH RUVBL2 BCL3 CSF1R CCR2 RCAN1 MAPK3 IFT38
ANPEP PSMB11 CHRM1 S1PR3 MDM4 ING1 SEMA3A PPP3CB IMPDH1 ABCG1 DUSP2 ARRB2 NLRC4 CD8B TNFRSF1A TRADD IGHD TWSG1 IL6 LYST TLR7 CSF3R IRF7 ICOSLG STIM1
CLEC7A KDM8 IFNAR1 SFN IGHM CXCL13 PADI2 STAT6 PCTP PYCARD ACKR4 CAPG MCL1 DUSP1 FCRLA MAVS PARP1 SLAMF7 CD79A SUCO TANK RC3H1 NKX2-3 NFATC2IP P2RX7
ESAM TRAF3IP2 FOXN1 CMKLR1 IL3 NFAT5 C5AR1 BTLA RIOX2 SPI1 IL17RA AMPD3 CDH17 ITFG2 CASP4 P2RY6 CXCR4 NCKAP1L TP53 ERCC1 XPA PKNOX1 SIGLEC10 NBN DEF6
MYSM1 HEXB SPTA1 ITGAL ARHGEF1 SLC7A11 CCL5 MUC5B LTBR SMAD7 SLAMF6 CCDC86 CLEC4D SLAMF1 VDR BCL6 ATF3 MCPH1 TP53BP2 AHR SKAP1 CD44 HAVCR2 PPT1 HAX1
SQSTM1 PRKAB1 TRPM2 SIGLEC1 AICDA SIGLEC9 IFITM1 IL17RB GNAI2 ICAM1 CD38 LIMD1 RNASEL IL1B EIF2AK4 CEBPB NCEH1 MAPK9 ANXA5 IL1R1 TBX21 LTA IL10 NOD1 FLT3LG
NLRP6 PTPRC SCARF1 RAB27A LBP GRN SPRED1 CARD11 BATF3 NOTCH1 SYTL1 ARID3A MYC APPL1 SBNO2 CD200R1 EGR1 MS4A2 PLA2G5 RUNX3 MIR150 SIRPA STAT5B TREX1 IDO2
BCL2L11 SLC35C1 CCR10 GZMB IL7R SIT1 S100A9 FAIM TRAF3 PIK3CG TNFSF13B CACNB4 MST1 CHUK PLG GPSM3 FKBP11 TNFRSF18 MARCKSL1 RORA NRP1 PADI4 CYLD KLF13 STAT3
FNIP1 SH2D2A TSC22D3 ITGB7 FASLG PAX5 GIT2 SOCS2 TNFRSF4 HLA-G DCSTAMP CLEC4E KSR1 CTSV BAG4 B4GALT1 TLR6 FOXP3 LAPTM5 GABPB2 IL2 NF1 DTNBP1 NOS1 MPP1
NPY1R SPNS2 FLI1 ATP11C IGLL1 ADORA3 CD19 MLKL CD68 NLRC5 FES TRIM21 CTSS LGALS3 CD247 B2M TLR8 IRAK3 FFAR2 FCGR1A PDCD1 S1PR5 DSG3 CYP11A1 CD79B
E2F2 CTLA4 HLA-DQA1 NLRP12 BBS4 TYROBP LAMA2 CSF1 BAD ITGA6 TRIP10 PLCB2 NBR1 IFNGR2 CASP9 STK17B PTGES AIRE PTGDR CD14 APBA3 MRC1 NCOA3 PGF CLNK
GADD45G PIM2 PTGDS MMP24 LY86 SERTAD2 IL12RB1 TNFRSF14 RIPK2 IL18R1 KLRK1 TLR3 TOB2 BCL2A1 ATF2 ZNF318 DLK1 GPR68 TRAF6 SOX13 ELANE CAPN1 DHRS4 NFIL3 ZBTB7B
JUND VAMP8 IL4R CABIN1 TNFRSF13B HNRNPD PELI3 AOC3 CD151 LTB MAN2C1 IL34 PMS2 TLR2 NEDD9 DCK ITGB3 TIRAP STK4 PIK3CD CARMIL2 RRAS2 HCST TNFSF15 BACH2
GAPT ICOS COMMD3-BMI1 ADORA2B IL16 RC3H2 CCL17 ITGAX PIP5K1B PRKD2 IL23R BHLHE40 NCF1 MAP4K3 CHRNA7 CD244 BLOC1S6 IL25 NEDD4 COL1A1 TNIP2 BST1 CBL FOXP1 TNFSF10
EPHB6 VPS54 FOXQ1 LCK RASGRP4 FUT4 PPARG MAN2A1 IL20RB CD207 CCN3 IGHG1 TESPA1 CLEC6A ARG1 MPZ TNFRSF13C FADS2 CTTN BCL11B G6PC3 B3GNT5 FLOT1 SKAP2 TCF4
FAS RNF168 CD40 AVPR1A BCLAF1 GAP43 FYB1 CAMK2G PLA2G2D MAPK8 ZC3H12D NOD2 MERTK ACP5 PTGS2 EFS MEP1A TNFSF13 ERAP1 RELA C3AR1 BANK1 COPS6 STAT5A CD4
PGLYRP1 SPHK2 FCGRT STUB1 NFE2L2 TCIRG1 MTSS1 TNFRSF1B SPN ATM SERPINB9 FPR1 ZBTB32 IRAK2 PRKCE TIGIT GPR84 ITPKB ENTPD1 CR2 FOSL2 BATF MAP3K4 NFKBID GADD45A
LCN2 LGMN UXS1 GRK6 CD276 NTAN1 LBR CYBB ST3GAL4 EBAG9 FARP2 GSN CXCR5 PTX3 MAP4K1 PRPSAP2 PDE4D RFX5 FOXO3 UNC93B1 KMT2E UBE2N CXCL10 CD3G APLF
HNRNPLL ITGAM CLEC9A IKZF1 ST14 RASSF5 VAV1 GPR65 TSLP RSAD2 NFKB2 MARK2 POLM GIMAP4 VIPR2 F3 EEF1A2 RHBDF2 MCOLN1 RFTN1 TIPE2 CD37 TBC1D10C FUT7 IL13
SKIL MDM2 PHEX PTN DOK2 SATB1 ID3 NDRG1 RGS2 IL2RB TSPAN32 NPC1 STX11 PTGER4 IDO1 CD274 EXO1 SEMA4D ST3GAL6 HCK IL4 BLM NCF4 PREX1 PLAC8
PGLYRP2 RGS13 INPP5D MMP14 ICAM2 PVR LYN TLR9 ZEB1 CD22 PGAP3 TLR5 AKAP13 CHRNB2 CDKN1B DOCK8 PRKCB CCRL2 MTA2 TMEM109 SELL NINJ1 LEPR GIMAP1-GIMAP5 CCR4
STK10 MMP9 EVL IL31RA OXSR1 FBN1 PPP3CA RAC2 TRAF4 TNFSF14 MCAM ALOX5 IL13RA1 NOS2 MAP2K6 BUB1B LPAR2 PLA2G10 GPR183 IFIH1 NUP98 FCRLB KIT IRF2 MMP7
DUSP4 HLA-A LIF RGS1 CD81 MYO9B LAT IL18RAP ABCC1 RNF128 ORAI1 LSP1 SFTPD CD7 LRRK1 RASGRP1 IL6ST NFATC2 CYTIP PIK3R1 LEP IL12A CD3E MYO1G IL15
CD27 ADCY9 PTPRE MXI1 AZI2 CLK1 CHST4 MADCAM1 TNFRSF9 TRPM7 DCLRE1C IGKC CDKN1A FBLIM1 TBK1
